pseudoephedrine
Homo sapiens, Probes & Drugs

Targets (39):
- HTR2A (5-hydroxytryptamine receptor 2A): biochemical pActivity 5.79
- PKM (pyruvate kinase M1/2): biochemical pActivity 5.1
- CYP2C19 (cytochrome P450 family 2 subfamily C member 19): biochemical pActivity 5.8
- ATF7 (activating transcription factor 7): inhibitor
- GNAI1 (G protein subunit alpha i1): biochemical pActivity 5.1
- NFATC1 (nuclear factor of activated T cells 1): inhibitor
- ADRA2A (adrenoceptor alpha 2A): agonist
- CYP3A4 (cytochrome P450 family 3 subfamily A member 4): biochemical pActivity 4.7
- IL2 (interleukin 2): inhibitor
- HSD17B10 (hydroxysteroid 17-beta dehydrogenase 10): biochemical pActivity 6.0
- SLC6A2 (solute carrier family 6 member 2): inhibitor, releasing agent; drug target
- DRD2 (dopamine receptor D2): stimulator
- SLC6A3 (solute carrier family 6 member 3): inhibitor
- GLA (galactosidase alpha): biochemical pActivity 4.5
- TNF (tumor necrosis factor): inhibitor
- ADRA1A (adrenoceptor alpha 1A): agonist
- ADRA2C (adrenoceptor alpha 2C): biochemical pActivity 4.89
- ATF5 (activating transcription factor 5): inhibitor
- CYP2C9 (cytochrome P450 family 2 subfamily C member 9): biochemical pActivity 6.1
- CYP2D6 (cytochrome P450 family 2 subfamily D member 6 (gene/pseudogene)): biochemical pActivity 4.9
- ATF2 (activating transcription factor 2): inhibitor
- FOS (Fos proto-oncogene, AP-1 transcription factor subunit): inhibitor
- ATF4 (activating transcription factor 4): inhibitor
- ATF3 (activating transcription factor 3): inhibitor
- RGS12 (regulator of G protein signaling 12): biochemical pActivity 5.1
- PHKA2 (phosphorylase kinase regulatory subunit alpha 2): biochemical pActivity 5.0
- JDP2 (Jun dimerization protein 2): inhibitor
- ATF1 (activating transcription factor 1): inhibitor
- JUN (Jun proto-oncogene, AP-1 transcription factor subunit): inhibitor
- ADRB1 (adrenoceptor beta 1): agonist, partial agonist
- ATF6 (activating transcription factor 6): inhibitor
- ALOX12 (arachidonate 12-lipoxygenase, 12S type): biochemical pActivity 5.5
- ALOX15 (arachidonate 15-lipoxygenase): biochemical pActivity 6.4
- TSHR (thyroid stimulating hormone receptor): biochemical pActivity 6.9
- ADRB2 (adrenoceptor beta 2): partial agonist
- NFKB1 (nuclear factor kappa B subunit 1): inhibitor; biochemical pActivity 4.55
- LEF: biochemical pActivity 7.9
- SLC6A4 (solute carrier family 6 member 4): inhibitor
- THPO (thrombopoietin): biochemical pActivity 5.5
